Organism: Schizosaccharomyces pombe
Source: PomBase single-locus phenotype annotations

Genes whose perturbation gives this phenotype (6):
- cds1 (replication checkpoint kinase cds1): cds1delta (deletion, microscopy) PMID:23071723
- dsk1 (SR protein-specific kinase Dsk1): dsk1delta (deletion, Other) PMID:39789818
- pol1 (DNA-directed DNA polymerase alpha catalytic subunit POL1): swi7-1 (amino_acid_mutation, Not assayed or wild type, microscopy) PMID:23071723
- skb1 (protein arginine N-methyltransferase Skb1): skb1delta (deletion, Western blot assay) PMID:37237082
- srr1 (SRR1 family protein, DNA-repair associated protein, Srr1, conflicting annotations across species): srr1delta (deletion, Western blot assay) PMID:37237082
- swi1 (replication fork protection complex subunit Swi1): swi1-111 (unknown, Not assayed or wild type, microscopy) PMID:23071723

Phenotype: normal mitotic DNA damage checkpoint during cellular response to methyl methanesulfonate
A cell cycle checkpoint phenotype in which the mitotic DNA damage checkpoint is normal (i.e. indistinguishable from wild type) when the cell is exposed to methyl methanesulfonate. The S phase DNA damage checkpoint slows progression through S phase in response to DNA damage.
Identifier: FYPO:0006437
Synonyms: normal mitotic DNA damage checkpoint activation during cellular response to methyl methanesulfonate; normal mitotic DNA damage checkpoint during cellular response to methyl methanesulfonate during mitotic cell cycle; normal mitotic DNA damage checkpoint during cellular response to methyl methanesulfonate during vegetative growth; normal mitotic DNA damage checkpoint during cellular response to MMS
Parent terms: is a normal mitotic DNA damage checkpoint; is a normal mitotic cell cycle regulation during cellular response to methyl methanesulfonate
